Transcription factor: Ped (preimplantation embryo development)
Species: Mus musculus
Database: TransmiR v3, literature

Repressed microRNAs (1):
- mmu-mir-125a: PMID 18347971
